Heart, Gastruloids
Mus musculus, singleCellBase

Papers: Single-cell and spatial transcriptomics reveal somitogenesis in gastruloids
Tissue: Gastruloids

Markers, PMID 32076263 (2):
Gata6, Hand2
